SRD5A3-CDG ORPHA:324737
Homo sapiens, Enrichr library Orphanet Augmented 2021

Set type: genes associated with a disease
Resource: http://www.orphadata.org/

Genes (101):
METTL5 SLC35B1 EI24 COX16 METTL1 TMCO1 PDIA6 TMED3 ARV1 ATP1B3 JPT2 PTPMT1 NME2 CENPW PSMD14 NSDHL DPY30 SIL1 SLC39A11 TMED2 TUBA1C TMEM165 SRPRB PPA2 PDSS2
ERG28 KDELR2 NAA20 TLCD1 MCTS1 GGCT PSCA ICMT TXNDC17 HILPDA MRPS16 ALG3 SLC31A1 NANS CENPS MRPS33 TM9SF1 ATP5MC3 RPL26L1 ORMDL2 AKR1A1 BOLA3 PRDX1 C17orf58 BPNT1
PSMA5 STT3A TIMM17A GNPNAT1 PSMA4 EBPL HEXB ZMPSTE24 CLTA ALG1 TMED10 MRPL13 TXN MTCH2 MRPS15 LACTB2 PSMB2 PEX7 PIERCE1 MRPL3 ARL1 SPR RPN1 MESD TBL2
OSTC C1orf53 ALG8 LTAP1 RPP40 LRRC8E MORN2 PCBD1 RPF2 NQO1 COA4 ALG5 SORD MIPEP SLC50A1 SELENOS SRD5A3 CSTB GLRX3 PSMG1 PIR PRDX4 PSMA6 UCHL3 NECTIN4
SPA17
